# LBX2 (ladybird homeobox 2)

Organism: Homo sapiens
Source: ChEA3 tissue library, osteoblast
Content: genes co-expressed with the factor in samples of this tissue

Co-expressed genes (300):
FAHD1, RITA1, ARPIN-AP3S2, SCO2, HS1BP3, RPP25, ABRACL, COMMD5, AKR1A1, STK32C, PSMC1P1, AGAP2, MAP2K2, PCYT2, NEU1, JMJD4, HMOX2, RP11-61N20.3, MED18, LTAP1, DDX49, ARMC6, PINX1, MVK, CNRIP1,
EIF3I, TALDO1, TMEM101, MON1A, CORO1B, GTF2E2, TMEM223, NSDHL, ABHD6, PLPBP, PEPD, TWF2, CHCHD3, VMA12, LAMTOR1, RP3-461F17.3, ATP6V0D1, NOP10, SLC2A6, MAPKAPK3, SMIM12, COMMD7, AIMP2, MVD, CLTA,
MCRIP1, MRPS16, SHLD1, TMEM38B, WDR25, ZC3H11B, P2RX4, CYB561D2, EMC3, GTPBP6, GET3, POLR3C, GSC, ERCC1, COQ9, AC133965.1, MLST8, APEH, ATP6V0B, ATG101, MRPL9, MAD1L1, ZNRD2, PEX10, OAZ1,
CDK4, CCDC22, URM1, MYG1, PYM1, CDK5, CBR1, ADORA2B, ELP3, TIMM10B, FDFT1, ERP29, NRROS, MRM1, NSMCE1, PREB, TMEM147, GATC, COA7, METTL2A, CTC-429P9.4, CHMP6, FLAD1, DHCR24, RPS28P7,
PSMD8, LAMA1, SEC13, TMEM53, MRPL15, HPCAL1, NPC2, ECE2, FARS2, SLC25A6, NMRAL1, HSD17B7, FADS2, COMMD9, VAT1, TIMM22, TOMM22, PEF1, FUNDC2, KCNG2, GRHPR, STX3, GFUS, TMEM183A, DNAJC8,
RRP9, SPATA2L, YJU2, IMP3, RUNX3, TRMT61A, SLC25A38, GSTO1, SMIM29, NUBP1, SSU72, BOD1, TUBGCP2, FDPS, COPS7A, IMP4, ZNF622, SLC25A11, HAUS4, MTMR14, BRMS1, FAM32A, RRP36, MPG, ITPRIPL1,
AIFM2, TRUB2, EEF1AKMT1, IDH3A, SDHAF4, RRP7A, NTMT1, EIF3K, DNAL4, GOSR2, SDHAF1, TTC9C, CYC1, SGF29, ZDHHC4, YARS2, ATP6V1G1, RAB9A, TP53RK, CH17-13I23.3, MANF, EIF2B3, ADSL, RP13-401N8.3, ADRM1,
CIB1, TARBP2, WDR46, EIPR1, STX10, MVB12A, NDUFB9, STYXL1, GPANK1, TRAPPC2L, RAN, MGMT, ACY1, GPATCH3, EMC4, MAP7, SNX17, UBE2M, ARL2, IFT22, SLC25A19, OSER1, GDAP1L1, DPP3, NAPA,
MMAB, ZFPL1, MPV17L2, NPM3, PKIG, ADISSP, SMPD2, CLIC1, ST6GALNAC4, PSMC4, TTI2, GNPDA1, ECSIT, ISOC1, MRPS18A, PNP, VPS72, PSMB5, SCARB1, LYRM2, RNF25, EIF2B2, CAPG, SSNA1, UBXN8,
ACO2, DARS2, CCNQ, RCL1, MLX, C1orf174, TBC1D7, POLDIP2, POLR2C, THEM6, CYB5B, GABARAP, ZNF826P, OVCA2, GTF2F1, TRMT112, TIMM23, STK16, ATP6V1E1, UBTD1, NDUFS3, ARPC3, THG1L, MRPS15, DERL3,
SLC25A5, PARD6G, MED27, TACO1, PPIE, EEF2KMT, SNW1, RABEPK, HSPBP1, NDUFAF3, GATB, SLC16A13, ACAT2, RPL15P3, PHB2, MRPL24, RPUSD2, ATP6V1F, ZNF830, AIP, PES1, EMG1, BLVRB, CTD-2583A14.10, RNF113A,
NUDT22, ELP6, TST, MLKL, GLYCTK, B9D2, DMAC2, MTG1, NELFE, DDX39A, POP4, PMM1, CCDC71, PPP1CA, DAP3, SIRT2, CLPB, EBP, BORCS6, COPZ1, ZNF787, BIN1, CAMK1, MRTO4, SCLY
